iridophore differentiation
Danio rerio, ZFIN single-gene phenotypes, by affected structure or process

The process in which a relatively unspecialized cell acquires the specialized features of an iridophore. Iridophores are pigment cells derived from the neural crest. They contain guanidine or other purine crystals deposited in stacks called reflecting platets or iridisomes. This gives them a silver, gold, or iridescent appearance.

Identifier: GO:0050935
Synonyms: iridophore cell differentiation
Parent terms: is a pigment cell differentiation
Aspect: biological process

Genes whose perturbation gives this phenotype (4):
- bloc1s1 (biogenesis of lysosomal organelles complex 1 subunit 1): (decreased process quality) bloc1s1<ihb815/ihb815> ZDB-PUB-180118-13
- ednrba (endothelin receptor type Ba): (decreased occurrence) ednrba<tlf802/tlf802> ZDB-PUB-130710-127
- ltk (leukocyte receptor tyrosine kinase): (decreased occurrence) ltk<j9s1/j9s1> ZDB-PUB-130710-127; (decreased occurrence) ltk<ya347/ya347> (AB) ZDB-PUB-171029-7
- smarce1 (SWI/SNF related BAF chromatin remodeling complex subunit E1): (process quality) WT + MO1-smarce1 ZDB-PUB-230310-42
